LIN28B (lin-28 RNA binding posttranscriptional regulator B)
Homo sapiens, ChEA3 tissue library, muscle

Content: genes co-expressed with the factor in samples of this tissue

Co-expressed genes (300):
DNMT3B SALL4 LIN28A KIF5C TRIM71 IGF2BP1 CDX2 DSG2 NUDT10 CELSR3 HOXB8 UNC5C GFRA3 SINHCAF DSC2 IGDCC3 PAX2 PRAC2 HIC2 SPIN4 TTLL4 E2F5 FAM89A HMX1 TLX1
EFNA2 SMARCC1 CDCA7 HOXD11 PRTG SLC39A2 HNRNPA1 BLMH SEPTIN3 URAD ARHGAP19 SEPTIN6 C18orf54 COL26A1 SULT4A1 ZIC3 LEF1 FAM163B KDM1A TUBB2B REN SLC7A3 KCNK5 KDR CNTNAP2
CBX2 PAICS SELENOV LIMD2 WDR86 KCNQ2 FREM1 DLL3 LINGO1 AGBL5 RAC3 GALNT8 PRAC1 GULP1 UGT3A2 PHF21B SP6 NUAK2 EVX2 CRB2 SMARCD1 HOXD12 CRHBP ENTREP2 RMI2
KIF26A CTBP2 PLEKHA8 NR0B1 ARID3B SALL3 MDK MCHR1 FAM169A MSH2 TLE3 TSPAN6 MIS18A TOMM20 FOXA3 THOC3 DUSP9 FIGNL2 EVX1 MSH6 PHF6 PPAT MSANTD3-TMEFF1 ELAVL1 DEPDC1B
N4BP2 HDAC2 MERTK SALL2 HOXB9 IGF2BP3 SULT1C4 VANGL2 SCML2 CCNJ SH3BP1 PLAC1 NELL2 ARID3A HMGA2 KHDRBS1 GMPS YWHAZ AC243790.1 TMEM97 RPS6KA1 ALX1 RAB39A PRPSAP2 ESPL1
SALL1 CDK1 FERD3L ARL5B CDC25C HACD3 CCT4 TVP23C-CDRT4 FBL ELFN1 SNRPA FGFR2 GPR19 SORD ASXL3 NDC1 ELOVL2 CENPH PRSS16 PRMT2IP SLC36A4 TICRR ZNF391 POLD1 IGLON5
BUB1 NIPSNAP1 SP9 MAD2L1 MTF2 HSP90AB1 GPR20 ATP12A BIK INPP5F BNIP3P9 TMEFF1 CNOT6 GINS1 TYMS ZDHHC22 GPR63 RCC2 PTPN13 CCNB1IP1 SSC4D NR5A1 MARCKSL1 ANP32A JPT2
HTR1E B4GALT6 NUDT11 BEND4 CSE1L RPL5 CDT1 RSPO4 CYB5A CCDC138 ENTPD3 PRR35 HOXA1 MCM6 SRSF12 CDC25A CLPSL2 ADAMTS20 HMGN1 LBR ADD2 SMIM45 ZNF286A LMX1B HNRNPA3
TCOF1 BAMBI SYCP2L STK26 INAVA MEX3A EIF2S3 RRM2P3 KCNMB4 MAD2L2 CEP72 AURKB FOXP4 OLIG2 GINS2 PLK1 APBA2 BAIAP2L1 LRFN5 NUP205 PELI1 AFDN RBM11 CBX1 MDFI
NR6A1 HNRNPC FBXO5 MACROH2A2 SYT10 NASP ZNF74 FSCN1 ORC1 HNRNPD HOXD13 CTAGE3P UNC5A LAMC3 HOXD10 RNF138 CDC7 PITPNB SGO1 CSNK2A2 YWHAE CDCA5 CDC6 HDAC1 RUMY4
JADE3 RAD54B ADNP2 CNOT1 ELSPBP1 CAMKV BIRC5 WASF1 SHISAL2B GMNN RAD51AP1 HSP90B1 GTSE1 ETNK2 TMSB15A CBL MND1 ABCA4 CCT8 NUP160 RRP1B GNG8 NINL SFXN1 HOXB13
NONO XPO5 PRIM1 CA8 SLC16A9 TUBA1B MYO6 RAD51 MTA3 CNIH2 SSRP1 NT5DC2 TIAM1 RPS3A EZH2 GAL LMNB1 NHLH2 MYBL2 ST6GALNAC3 PAFAH1B3 MCM2 CASK FBN3 PTPRD
